Organism: Homo sapiens
Source: Probes & Drugs

Targets (5):
- CCNE1 (cyclin E1): biochemical pActivity 5.2
- CDC7 (cell division cycle 7): biochemical pActivity 9.27
- CDK2 (cyclin dependent kinase 2): biochemical pActivity 5.2
- DBF4 (DBF4-CDC7 kinase regulatory subunit): biochemical pActivity 9.27
- ROCK1 (Rho associated coiled-coil containing protein kinase 1): biochemical pActivity 6.37

Compound: Simurosertib
